# iliac artery endothelial cell line

Organism: Homo sapiens
Source: Harmonizome dataset TISSUES Text-mining Tissue Protein Expression Evidence Scores
Set type: tissue
Association: protein-tissue associations from automated text-mining of biomedical literature
Measurement: association by text-mining

Genes (8):
MUC4, ESAM, VCAM1, PDGFB, ICAM1, SELP, SELE, NOS3
